Gene list: Adenoma
Species: Homo sapiens
Database: Harmonizome dataset DISEASES Experimental Gene-Disease Association Evidence Scores 2025
Description: A neoplasm arising from the epithelium. It may be encapsulated or non-encapsulated but non-invasive. The neoplastic epithelial cells may or may not display cellular atypia or dysplasia. In the gastrointestinal tract, when dysplasia becomes severe it is sometimes called carcinoma in situ. Representative examples are pituitary gland adenoma, follicular adenoma of the thyroid gland, and adenomas (or adenomatous polyps) of the gastrointestinal tract.. A neoplasm arising from the epithelium. It may be encapsulated or non-encapsulated but non-invasive. The neoplastic epithelial cells may or may not display cellular atypia or dysplasia. In the gastrointestinal tract, when dysplasia becomes severe it is sometimes called carcinoma in situ. Representative examples are pituitary gland adenoma, follicular adenoma of the thyroid gland, and adenomas (or adenomatous polyps) of the gastrointestinal tract. (Experimental Factor Ontology, EFO_0000232)
Set type: disease
Association: gene-disease associations by integrating evidence from experimental studies
Measurement: genetic association by data aggregation from genome-wide association and other genetic association studies

Genes (176):
GREM1, FMN1, ARHGAP11A, SCG5, POU5F1B, EIF3H, CTIF, SMAD7, TIGAR, CCND2, BMP4, POLD3, FGF23, ZMIZ1, SLC6A18, TERT, CLPTM1L, SLC6A19, POU2AF1, BTG4, OSBPL2, ADRM1, CABLES2, LAMA5, RPS21,
RBBP8NL, ATF1, TMPRSS12, DIP2B, FAAP24, RHPN2, GPATCH1, CEP89, LIPT2, RNF169, CHRDL2, XRRA1, TIMM22, MRM3, ABR, NXN, SHCBP1L, UTP23, LAMC1, RAD21, ATXN2, SH2B3, GOLGA8N, PITX1, PREX1,
ARFGEF2, BMP2, DACT1, AAGAB, SMAD3, PCDH15, ALG5, SMAD9, RFXAP, APC, SRP19, VTI1A, ZDHHC6, PIRT, TMEM220, ADPRM, SLC12A7, FADS1, FADS2, FADS3, TMEM258, DAGLA, MYRF, FEN1, PNKD,
TMBIM1, SLC11A1, ARPC2, GPBAR1, VIL1, CATIP, CTDSP1, AAMP, TTC4, PARS2, TTC22, MROH7, DHCR24, WASF3, CDK8, SCNN1A, CD9, PLEKHG6, TNFRSF1A, LTBR, KLF2, AP1M1, EPS15L1, SLC6A3, TRPC6,
ANGPTL5, RAB20, COL4A2, KLF5, LPAR1, BMP5, HMGCLL1, PIBF1, RYK, SLCO2A1, RAB6B, CHD1, RGMB, TOX2, JPH2, LRP1, NXPH4, SHMT2, COXFA4L2, NAB2, STAT6, NEMP1, MYO1A, CDKN2B, DMRTA1,
TTC33, CFAP44, BOC, TET2, COL15A1, CDH1, GALNT12, PPIF, ANAPC10, CDH3, ZCCHC24, HHIP, QTGAL, METRNL, ZNF446, CHMP2A, ZBTB45, ZNF324, MZF1, FKBP5, TANC1, TULP1, SLC27A5, UBE2M, TRIM28,
STMN3, LIME1, ARFRP1, SLC2A4RG, ZGPAT, RTEL1, GMEB2, ZBTB46, TNFRSF6B, HLA-DQA1, HLA-DRB5, HLA-DRB1, SLC25A28, ENTPD7, NKX2-3, NEBL, PTPN1, HAO1, PLCL1, A1CF, ASAH2B, FHL3, INPP5B, POU3F1, UTP11,
SF3A3
